2-(3-amino-3-carboxypropyl)histidine synthase complex
Schizosaccharomyces pombe, Gene Ontology annotations

A protein complex capable of catalysing the transfer of the 3-amino-3-carboxypropyl group from S-adenosyl-L-methionine (SAM) to the histidine residue of translation elongation factor 2 (EF2), which is the first step in the biosynthesis of diphthamide. The complex is a Dph2 homodimer in archaea and a Dph1-Dph2 heterodimer in eukaryotes.

Identifier: GO:0120513
Synonyms: Dph1-Dph2 complex
Parent terms: is a transferase complex
Aspect: cellular component
Evidence codes: ISS sequence or structural similarity

Genes annotated directly (2):
- dph2 (diphthamide biosynthesis protein): part of, ISS
- dph1 (diphthamide biosynthesis protein Dph1): part of, ISS
